GO0035814 negative regulation of renal sodium excretion
Homo sapiens, miEAA, miRWalk GO mature

microRNAs (8):
hsa-miR-148b-3p, hsa-miR-124-3p, hsa-miR-155-5p, hsa-miR-335-5p, hsa-miR-30a-5p, hsa-miR-24-3p, hsa-miR-16-5p, hsa-miR-1-3p
